Novosphingobium aromaticivorans: curated Gene Ontology annotations
Source: UniProt-GOA
Evidence codes: ISS sequence or structural similarity

4-hydroxythreonine-4-phosphate dehydrogenase activity (molecular function, GO:0050570)
- O85987 (Putative 4-hydroxythreonine-4-phosphate dehydrogenase): enables, ISS

cytoplasm (cellular component, GO:0005737)
- O85987: located in, ISS
